Organism: Mus musculus
Source: Enrichr library Allen Brain Atlas
Set type: genes expressed above or below the brain average in a brain structure
Resource: http://www.brain-map.org/

Up-regulated or higher (301):
Adamts13, Adamts16, Adcy6, Adgre5, Adgrl3, Alcam, Aldh18a1, Aldh3b1, Amigo3, Ankmy2, Ankrd2, Ap2m1, Ap3d1, Hap1, Ar, Arhgap1, Arhgef16, Atp12a, Atp2b4, Avp, B4galt2, Baiap3, Bpifb3, C10ORF35, C4ORF26,
C4ORF29, Cacna1h, Camk2d, Casr, Cav3, Cbx5, Ccdc25, Ccdc42, Ccl24, Cd163, Cd200r1, Cd8b1, Cdh16, Cdh2, Cdh4, Cdkn2c, Cdo1, Cep63, Cetn2, Cfd, Chl1, Cinp, Cltrn, Cnfn, Col25a1,
Commd5, Cops8, Coq8b, Cpa3, Cpne2, Crisp2, Cuzd1, Cxcl13, Cyb5b, DEFB116, Deup1, Dhcr7, Dicer1, Dner, Dock10, Dpagt1, Dsg1a, Ecel1, Egln2, Eif2b2, Eif4enif1, Emx2, Engase, Epm2aip1, Erbb4,
Ereg, Erlin1, Esr1, Esyt3, Ets2, Exoc7, Exosc2, Exosc5, Eya2, F2rl1, F8, Fbxl7, Fbxo10, Fcgbp, Fem1b, Fezf1, Fga, Fgr, Fhl1, Fign, Fli1, Foxj3, Foxo1, Gabrb1, Gad2,
Galr1, Gdf6, Gemin5, Glra2, Glra3, Gnaz, Gp1bb, Gpc3, Gpr101, Grik1, Ngb, Hdhd5, Hes5, Hinfp, Hoxb1, Hrh1, Hrh4, Iapp, Ift56, Il17a, Il17d, Il1f10, Il25, Il2rg, Ilf2,
Ilkap, Ino80, Islr, Kazn, Kcnk13, Kdm4b, Kdm4d, KIAA2022, Klhl10, Klhl36, Klhl5, Kprp, Krt27, Lamb3, Lcmt1, Lgals12, Lilra5, Lime1, Lmbr1l, Lrrc25, Lypd1, Lypd5, Lyzl6, Magel2, Map3k15,
Mboat7, Mc4r, Meaf6, Med28, Meltf, Mesd, Mest, Met, Mfng, Mrgprx2, Mrm2, Mrpl27, Mstn, Mtss2, Mybph, Myf6, Myh4, N4bp1, N4bp2, Necab2, Negr1, Nme4, Noc2l, Npas4, Npy2r,
Nr2e1, Nr2f1, Nrsn2, Nup160, Nup210l, Nxph2, Nyx, Oma1, Otop3, Pabpn1l, Pak3, Parp4, Pcdh18, Pcdh19, Pcdha4, Pdxp, Penk, Pex5, Pglyrp3, Pgrmc1, Pigm, Plagl1, Plekha1, Pmch, Pnck,
Pnlip, Pnma8b, Pnmt, Pnoc, Ppm1m, Prdx6, Prkacb, Psme1, Rab27a, Rab9b, Ralgds, Rars2, Rcn1, Rcl1, Rnpc3, Ror2, Rpl14, Rpl21, Rps19, Rps6ka2, Rufy1, Runx1t1, Scn5a, Sdk1, Septin14,
Sesn3, Sgk2, Sgsm1, Six1, Six3, Slc11a1, Slc13a5, Slc16a13, Slc18a1, Slc22a13, SLC22A24, Slc25a43, Slc31a2, Slc52a2, Slc5a2, Smarcd3, Smc5, Soat2, Sox2, Sst, Stat5b, Sugt1, Svopl, Tacr1, Taf5l,
Tecta, Tekt3, Terf2ip, Tert, Tfr2, Tifab, Tlr6, Tmem128, Tmem215, Tmem217, Tmem219, Tmem39b, Tmem64, Tmem82, Tmem9, Tmie, Tmprss11d, Tnf, Tomm6, Tox3, Tpmt, Trhr, Trib2, Trim26, Trip4,
Trmt6, Tsga10ip, Txndc2, Ucn3, Ucp2, Unc5d, Usp36, Vash2, Vrk2, Wdr6, Wfs1, Wnt5a, Xpnpep2, Xpo7, Xpr1, Zbtb34, Zbtb7c, Zcchc12, Zdbf2, Zdhhc2, Zfp507, ZNF502, ZNF606, Zng1, Zscan21,
Zswim1

Down-regulated or lower (300):
Lamtor2, Kcnmb1, Hexim2, Naaladl1, Hdhd3, Mageb5, Fsip2, Ltc4s, Cstf1, Rabgap1, Rd3, Phtf2, Gipc2, Il1r2, Spef1, Pex13, Nkd1, Klhl34, Sh2d1b1, Ppl, Phb1, C17ORF53, Sh2d4b, HIST2H3A, Cdan1,
Psme3ip1, Zbed3, Gimap4, C2ORF42, Tyw3, Stip1, Amn, Zfp354b, Sprr1a, Zkscan6, Fbxl17, Chtf18, Lsg1, Cd3g, Fut4, Zfp628, Marchf11, Tbc1d10c, Prkra, Ccdc61, Minpp1, ZNF266, Lrrc8d, Zcchc3, Pnliprp1,
Eif1b, Fastkd2, Gpr179, Mars2, Clvs1, Map3k8, Zfp652, Psmb2, Specc1l, Lep, Larp4, Tnfsf14, Tpcn2, Ptx4, Lypd4, Bin3, Stox1, Cxcl3, Fbxo27, Tsen15, Pdcd6, Daxx, Myo3b, Tbx3, Llgl1,
Ruvbl2, Etfb, Cd300lg, Itfg2, Grm6, Ankk1, Zfp30, Cdkl1, Ntrk3, Ociad1, Sntb2, Slc61a1, Slc25a37, ZNF519, Kat8, Acss2, Tspan11, Abcb9, CYHR1, Endou, Myb, Tmem171, Glt1d1, C5ORF63, Cyb561d2,
Asb5, Brsk2, Chchd1, Lrrc8c, Exosc4, Psma5, Rtn4ip1, Bach2, Srd5a3, Mipol1, Msh5, Nrbp1, Arid5a, Fes, Dnmt3a, Ccdc18, Egfl8, Catsperg2, Itgad, Tymp, Zfp1, Gata3, Mxd1, Bdp1, Slc25a39,
Pcdhac1, Stx11, Jrkl, Zbtb4, Suox, Dand5, Dnaaf10, Fnip2, Nus1, Them5, Aqp9, Phf7, Gpr180, LOC100506944, KIAA1751, Snrnp35, Susd3, Urod, Bicd1, Mettl5, Best1, Tektl1, Mfsd12, Pptc7, Dguok,
Thnsl2, Ribc2, Nup54, Mthfd1, Etfdh, Tmem184c, Cdc25b, Sowahb, Ctla4, Chsy1, Veph1, Tonsl, Upf2, Or4n5, Stx6, Nt5dc1, Mrgprg, Kcp, Ccdc28b, Alkbh3, Fyttd1, Tal2, Ccndbp1, C9ORF131, Utp3,
Auh, Gatad2a, Ccnl1, Smarcd2, Tmem231, Mkrn3, Pde8a, Or2b11, Mul1, Brd7, Cdr2l, Cox4i2, Psmd5, Rnf222, Alox15, Kat5, Qprt, Ascc1, Cst8, Ubash3a, Pdcl3, Ccdc97, Dcdc5, Cdhr3, Stk38l,
Odam, Ube3c, Nhlh2, Zfp407, Ralb, Ints11, Pak1ip1, Ehmt1, Exoc4, Ccdc138, Slc7a7, Bicc1, Ros1, Stard5, Fastkd5, Gpr158, Fam53c, Mrpl34, Med18, C22ORF23, Dkk4, Eya3, Ttll5, Sgo2a, Xrra1,
Ddit3, Calr3, Snn, Rfx6, Kif26a, Acoxl, Ripk2, Mbd2, Erc1, Acp6, Aspm, Fn3k, Mrpl47, Zbtb8os, B3gnt7, Bcl2l13, Nipal1, ZNF707, Serac1, Msh6, Fam76a, Itprid1, Zbtb40, C8ORF76, Gfral,
Slc16a1, Rab4b, Lypla1, Hecw2, Lgals3, Slc20a1, Fth1, Tubgcp6, Fam98b, Fam8a1, Batf2, Zdhhc16, Ube2u, Timd4, Inpp5j, Myc, Osgin2, Clec5a, Osbpl1a, Thsd4, Pkd1l2, Nudt19, C17ORF74, Dao, Fcho2,
Ano10, Lpcat1, Gpbp1l1, Ndufaf2, Skic3, Paqr8, Bltp3a, Arsj, Ndufc1, Aard, CCL3L3, Psmd13, Farp1, Slc2a8, Ccdc90b, Itgb1bp1, C15ORF27, ERVFRD-1, Dhx35, Tmem150c, Cebpg, TNFRSF10A, Ugcg, Tsga10, Oxa1l

Gene set: medial amygdala, anterodorsal part
